negative regulation of neuron projection development
Homo sapiens, Harmonizome dataset GO Biological Process Annotations 2015

Any process that decreases the rate, frequency or extent of neuron projection development. Neuron projection development is the process whose specific outcome is the progression of a neuron projection over time, from its formation to the mature structure. A neuron projection is any process extending from a neural cell, such as axons or dendrites (collectively called neurites). (Gene Ontology, GO_0010977)

Link: http://amigo.geneontology.org/amigo/term/GO:0010977
Set type: biological process

Genes (89):
- ADCY6 (adenylate cyclase 6)
- ARHGAP4 (Rho GTPase activating protein 4)
- ARHGDIA (Rho GDP dissociation inhibitor alpha)
- ARHGEF1 (Rho guanine nucleotide exchange factor 1)
- CBFA2T2 (CBFA2/RUNX1 partner transcriptional co-repressor 2)
- CDK5 (cyclin dependent kinase 5)
- CDK5R1 (cyclin dependent kinase 5 regulatory subunit 1)
- CDKL3 (cyclin dependent kinase like 3)
- CIB1 (calcium and integrin binding 1)
- CIT (citron rho-interacting serine/threonine kinase)
- DAB1 (DAB adaptor protein 1)
- DCC (DCC netrin 1 receptor)
- DGUOK (deoxyguanosine kinase)
- DPYSL3 (dihydropyrimidinase like 3)
- DRAXIN (dorsal inhibitory axon guidance protein)
- EFNA1 (ephrin A1)
- EPHA4 (EPH receptor A4)
- EPHB2 (EPH receptor B2)
- FGF13 (fibroblast growth factor 13)
- FKBP4 (FKBP prolyl isomerase 4)
- GDI1 (GDP dissociation inhibitor 1)
- GFAP (glial fibrillary acidic protein)
- GFI1 (growth factor independent 1 transcriptional repressor)
- GORASP1 (golgi reassembly stacking protein 1)
- GSK3B (glycogen synthase kinase 3 beta)
- HDAC2 (histone deacetylase 2)
- INPP5J (inositol polyphosphate-5-phosphatase J)
- ITM2C (integral membrane protein 2C)
- KANK1 (KN motif and ankyrin repeat domains 1)
- KATNA1 (katanin catalytic subunit A1)
- KIAA0319 (KIAA0319)
- KLK8 (kallikrein related peptidase 8)
- LGALS1 (galectin 1)
- LINGO1 (leucine rich repeat and Ig domain containing 1)
- LMTK1 (lemur tail kinase 1)
- LPAR1 (lysophosphatidic acid receptor 1)
- LRP4 (LDL receptor related protein 4)
- MAG (myelin associated glycoprotein)
- MBP (myelin basic protein)
- MT3 (metallothionein 3)
- NGEF (neuronal guanine nucleotide exchange factor)
- NGFR (nerve growth factor receptor)
- NR2F1 (nuclear receptor subfamily 2 group F member 1)
- NRP1 (neuropilin 1)
- NTN1 (netrin 1)
- OMG (oligodendrocyte myelin glycoprotein)
- PAFAH1B1 (platelet activating factor acetylhydrolase 1b regulatory subunit 1)
- PAQR3 (progestin and adipoQ receptor family member 3)
- PLK2 (polo like kinase 2)
- PLXNA3 (plexin A3)
- PMP22 (peripheral myelin protein 22)
- PSEN1 (presenilin 1)
- PTEN (phosphatase and tensin homolog)
- PTK2 (protein tyrosine kinase 2)
- PTPRG (protein tyrosine phosphatase receptor type G)
- PTPRO (protein tyrosine phosphatase receptor type O)
- RAP1GAP2 (RAP1 GTPase activating protein 2)
- RAPGEF2 (Rap guanine nucleotide exchange factor 2)
- RHOA (ras homolog family member A)
- RNF6 (ring finger protein 6)
- RTN4 (reticulon 4)
- RTN4R (reticulon 4 receptor)
- RUFY3 (RUN and FYVE domain containing 3)
- SEMA3A (semaphorin 3A)
- SEMA3F (semaphorin 3F)
- SEMA4F (ssemaphorin 4F)
- SEMA5A (semaphorin 5A)
- SEZ6 (seizure related 6 homolog)
- SLIT1 (slit guidance ligand 1)
- SLIT2 (slit guidance ligand 2)
- SNAPIN (SNAP associated protein)
- SPART (spartin)
- SPOCK1 (SPARC (osteonectin), cwcv and kazal like domains proteoglycan 1)
- SPP1 (secreted phosphoprotein 1)
- SRGAP2C (SLIT-ROBO Rho GTPase activating protein 2C)
- STMN2 (stathmin 2)
- SYNGAP1 (synaptic Ras GTPase activating protein 1)
- TBX6 (T-box transcription factor 6)
- THY1 (Thy-1 cell surface antigen)
- TLX2 (T cell leukemia homeobox 2)
- TNR (tenascin R)
- TRPV4 (transient receptor potential cation channel subfamily V member 4)
- ULK1 (unc-51 like autophagy activating kinase 1)
- ULK2 (unc-51 like autophagy activating kinase 2)
- VIM (vimentin)
- WNT3 (Wnt family member 3)
- WNT3A (Wnt family member 3A)
- WNT5A (Wnt family member 5A)
- YWHAH (tyrosine 3-monooxygenase/tryptophan 5-monooxygenase activation protein eta)
